Organism: Homo sapiens
Source: Harmonizome dataset COMPARTMENTS Text-mining Protein Localization Evidence Scores
Set type: cellular component
Association: protein-cellular component associations from automated text-mining of biomedical literature
Measurement: association by text-mining

Genes (154):
RAB8A, BBS5, PKD2, IFT20, CEP290, BBS12, LPIN3, IFT52, B9D1, UNC119B, ARL13B, TRAPPC3, ARL6, SMO, BBS7, TCTN1, INMT, GUCY2C, MCHR1, TBC1D32, NPR1, TMEM231, VIPR2, UNC119, CC2D2A,
RHO, RILPL1, SSTR3, TCTN2, COA8, CALM2, CALM3, CALM1, ANO2, BBS1, ARL3, S100A5, SNX10, BBS10, TRAPPC8, MCHR2, RILPL2, GOLGB1, HTR6, DYNC2I2, RCVRN, HTR7, STK38L, SEPTIN2, TMEM216,
BBS4, RP2, GCA, BBS9, NPR2, EVC2, CEP131, TUBA1A, HYDIN, DNAH9, ENTPD2, IFT140, IFT46, SSX2IP, NPHP3, BBS2, ARF4, SLC51A, EVC, SHH, FDFT1, SPTLC2, TMEM67, TTC8, PARD3,
SNED1, KIF3A, CEP164, RPGRIP1, TRIP11, MKS1, IFT172, CDK20, PDE1A, CYTH2, PAG1, DNAJB6, VTA1, ASAP1, ARL2, ADCY2, WNK4, DNAH8, ACOT7, INVS, SLC24A1, SSTR5, SNRNP40, GLI1, CACNA1B,
INSR, STAM, DYNC2H1, GUCY2D, RABEP1, VPS72, CNTN1, FTL, EXOC6, CDKN2A, FTH1, ASPM, SRRM2, WNK1, IFT122, RPGR, ROM1, IFT88, PKD1, PHF12, ATP2B1, EVPL, STX3, UMOD, GLI2,
KIF1A, GUCA1B, ATP8A2, RGS9, RGS9BP, S100A1, PDC, PRPH2, GNB5, S100B, MERTK, GRK1, ABCA4, AANAT, TF, TPR, IGF2R, LAMP2, ACP3, TLR4, LAMP1, NT5E, CRYAB, PLA2G1B, PLEK,
CDK4, CDK5, GLUL, CXCL8

Gene set: ciliary membrane
The portion of the plasma membrane surrounding a cilium. (Gene Ontology, GO_0060170)
